GO Molecular Function Annotations 2025
Organism: Homo sapiens
Source: Harmonizome
curated annotations of genes with molecular functions

## glucose-6-phosphate transmembrane transporter activity
Catalysis of the transfer of glucose-6-phosphate from one side of the membrane to the other. Glucose-6-phosphate is a monophosphorylated derivative of glucose with the phosphate group attached to C-6. (Gene Ontology, GO_0015152)
Genes: SLC37A1, SLC37A2, SLC37A3, SLC37A4

## selenocysteine-tRNA ligase activity
Genes: SARS1

## testosterone dehydrogenase (NAD+) activity
Catalysis of the reaction: testosterone + NAD+ = androst-4-ene-3,17-dione + NADH. (Gene Ontology, GO_0047035)
Genes: DHRS9, HSD17B10, HSD17B2

## mitochondrial ATP-gated potassium channel activity
Genes: CCDC51

## bilirubin transmembrane transporter activity
Genes: ABCC2

## fructose 1,6-bisphosphate 1-phosphatase activity
Catalysis of the reaction: D-fructose 1,6-bisphosphate + H2O = D-fructose 6-phosphate + phosphate. (Gene Ontology, GO_0042132)
Genes: FBP1, PCNX4

## histone H2AQ104 methyltransferase activity
Genes: FBL, FBLL1

## histone arginine deiminase activity
Genes: PADI2, PADI4

## UDP-glucose:glycoprotein glucosyltransferase activity
Catalysis of the addition of UDP-glucose on to asparagine-linked (N-linked) oligosaccharides of the form Man7-9GlcNAc2 on incorrectly folded glycoproteins. (Gene Ontology, GO_0003980)
Genes: UGGT1, UGGT2

## glucagon family peptide binding
Genes: GIPR

## histone H4K20 demethylase activity
Genes: KDM7A, PHF2, PHF8

## N-acetylglucosamine deacetylase activity
Genes: NDST1, NDST2

## L-phenylalanine transmembrane transporter activity
Genes: SLC16A10, SLC43A2

## mitochondrion autophagosome adaptor activity
Genes: BNIP3

## pyruvate dehydrogenase (acetyl-transferring) activity
Catalysis of the reaction: pyruvate + lipoamide = S-acetyldihydrolipoamide + CO2. (Gene Ontology, GO_0004739)
Genes: PDHA1, PDHA2, PDHB

## histone H4K20 trimethyltransferase activity
Genes: TTLL12

## nucleic acid transmembrane transporter activity
Catalysis of the transfer of nucleic acids from one side of a membrane to the other. Nucleic acids are single or double-stranded polynucleotides involved in the storage, transmission and transfer of genetic information. (Gene Ontology, GO_0051032)
Genes: SIDT1, SIDT2

## L-ornithine transmembrane transporter activity
Catalysis of the transfer of L-ornithine from one side of a membrane to the other. L-ornithine is 2,5-diaminopentanoic acid. (Gene Ontology, GO_0000064)
Genes: SLC25A15, SLC25A2, SLC7A1, SLC7A2, SLC7A3

## NADPH dehydrogenase (quinone) activity
Genes: CBR3, CBR4, RTN4IP1

## L-methionine transmembrane transporter activity
Catalysis of the transfer of L-methionine from one side of a membrane to the other. L-methionine is 2-amino-4-(methylthio)butanoic acid. (Gene Ontology, GO_0015191)
Genes: SLC43A2

## histone H3K122 acetyltransferase activity
Genes: EP300

## alpha-ketoglutarate transmembrane transporter activity
Genes: SLC13A2, SLC13A3, SLC22A6, SLC22A7, SLC25A21

## 1,4-alpha-glucan branching enzyme activity
Catalysis of the transfer of a segment of a (1->4)-alpha-D-glucan chain to a primary hydroxyl group in a similar glucan chain. (Gene Ontology, GO_0003844)
Genes: GBE1

## chromium ion transmembrane transporter activity
Genes: SLC11A2

## L-threonine transmembrane transporter activity
Catalysis of the transfer of L-threonine from one side of a membrane to the other. L-threonine is (2R*,3S*)-2-amino-3-hydroxybutanoic acid. (Gene Ontology, GO_0015195)
Genes: SLC1A4

## AMP-activated protein kinase activity
Catalysis of the reaction: ATP + a protein = ADP + a phosphoprotein. This reaction requires the presence of AMP. (Gene Ontology, GO_0004679)
Genes: PRKAA1, PRKAA2, PRKAB2

## mRNA N1-methyladenosine dioxygenase activity
Genes: ALKBH3

## tyrosyl-RNA phosphodiesterase activity
Catalysis of the hydrolysis of a 5' tyrosyl-RNA phosphodiester bond between a protein and RNA. In picornaviruses, this covalent bond connects VPg, a viral-encoded protein essential for RNA replication, to the 5' end of all nascent picornavirus genomes; it is cleaved from viral RNA prior to its engaging in protein synthesis. (Gene Ontology, GO_0036317)
Genes: TDP2

## DNA ligase (ATP) activity
Catalysis of the reaction: ATP + deoxyribonucleotide(n) + deoxyribonucleotide(m) = AMP + diphosphate + deoxyribonucleotide(n+m). (Gene Ontology, GO_0003910)
Genes: LIG4, LRIG1, LRIG3

## single-stranded 3'-5' DNA helicase activity
Genes: DHX9, HELQ, MCM6

